# Phosphotransferase Activity, Alcohol Group as Acceptor (GO:0016773)

Organism: Homo sapiens
Source: Enrichr library GO Molecular Function 2026
Set type: genes annotated to a Gene Ontology molecular function
Resource: http://www.geneontology.org/

Genes (77):
ADPGK AGK CHKA CHKB CLP1 COASY DCAKD DGKA DGKB DGKD DGKE DGKG DGKH DGKI DGKK DGKQ DGKZ DOLK ETNK1 ETNK2 FAM20A FAM20B FCSK FGGY GALK1
GALK2 GK GK2 GK3 GK5 GLYCTK GNE HK1 HK2 HK3 HYKK IDNK IP6K1 IP6K2 IP6K3 IPMK KHK MVK NADK NADK2 NMRK1 NMRK2 NOL9 NT5C2 NT5C3A
PANK1 PANK2 PANK3 PANK4 PAPSS1 PAPSS2 PDXK PGM2L1 PIK3C2G PIK3C3 PIK3R1 PIP5K1A PIP5K1B PIP5K1C PKLR PKM POMK RBKS RFK SHPK SPHK1 SPHK2 TK2 TKFC TRPT1
UPRT XYLB
